microRNA set: 2'-deoxyribonucleotide biosynthetic process (GO:0009265)
Species: Mus musculus
Database: miEAA, GO Annotations indirect mature

microRNAs (1):
mmu-miR-741-3p
